GO term: MTREC complex
Species: Rattus norvegicus
Database: Gene Ontology annotations
Description: Protein complex formed by an RNA binding protein Red1, an RNA helicase Mtl1, Red5, Rmn1, Iss10/Pir1, and Ars2/Pir2. This complex is required for the recruitment of the nuclear exosome to Mmi1 nuclear focus. It is likely related to the human CBCN complex. This complex is also known as RNA silencing (NURS) complex.
Identifier: GO:1990477
Synonyms: Mtl1-Red1 core complex; NURS complex; PAXT complex
Parent terms: is a nuclear protein-containing complex
Aspect: cellular component
Evidence codes: IEA electronic annotation; ISO sequence orthology

Genes annotated directly (1):
- Zfc3h1 (zinc finger, C3H1-type containing): part of, IEA; ISO
